Organism: Aspergillus nidulans FGSC A4
Source: Gene Ontology annotations
Aspect: molecular function
Evidence codes: IBA biological aspect of ancestor; IEA electronic annotation

Genes annotated directly (1):
- ANIA_11001: enables, IBA; IEA

GO term: NAD(P)HX epimerase activity
Catalysis of the reactions: (6R)-NADHX = (6S)-NADHX and (6R)-NADPHX = (6S)-NADPHX.
Identifier: GO:0052856
Parent terms: is a racemase and epimerase activity
